tetrahydrofolylpolyglutamate metabolic process
Canis lupus familiaris, Gene Ontology annotations

The chemical reactions and pathways involving tetrahydrofolylpolyglutamate, a folate derivative comprising tetrahydrofolate attached to a chain of glutamate residues.

Identifier: GO:0046900
Synonyms: tetrahydrofolyl-[Glu](n) metabolic process; tetrahydrofolyl-[Glu](n) metabolism; tetrahydrofolylpolyglutamate metabolism
Parent terms: is a folic acid-containing compound metabolic process
Child terms with annotated genes: tetrahydrofolylpolyglutamate biosynthetic process (1)
Aspect: biological process
Evidence codes: IBA biological aspect of ancestor; IEA electronic annotation

Genes annotated directly (1):
- GGH (gamma-glutamyl hydrolase): involved in, IBA; IEA

Further genes annotated to more specific terms (1):
FPGS
